Organism: Danio rerio
Source: Alliance of Genome Resources curated wild-type expression
Aspect: zebrafish anatomy

Genes expressed here (1):
- mpz (myelin protein zero): (Larval:Days 14-20, immunohistochemistry) PMID:21452240

Further genes annotated to more specific terms (6):
adra2a, tac1, stau1, pcdh17, kcnn1b, pcdh19

Structure: cranial nerve root
The portion of tissue that is the initial segment of one of the cranial nerves leaving the central nervous system.
Identifier: ZFA:0001663
Parent terms: is a portion of tissue; part of cranial nerve
Child terms with annotated genes: descending trigeminal root (3); dorsal motor root of V (1); sensory root of facial nerve (2)
